microRNA set: GAGGGAG
Species: Gallus gallus
Database: miEAA, miRBase Seed family mature

microRNAs (1):
gga-miR-1599
